PIAS4 (Homo sapiens): relations recorded in curated interaction databases

PIAS4 interacts with ACE2 (BioGRID) [PMID 36057605]; ACTN1 (BioGRID) [PMID 21988832]; AHCYL1 (IntAct) [PMID 32814053]; ALDOA (BioGRID) [PMID 21988832]; ANAPC10 (HPRD) [PMID 15383276]; APEX1 (BioGRID) [PMID 34079125]; APP (IntAct) [PMID 32814053]; AR (BioGRID/HPRD) [PMID 11439351, 14981544]; AREL1 (BioGRID) [PMID 27162139]; ATF7IP (BioGRID) [PMID 33961781]; BARD1 (BIND/IntAct/BioGRID/HPRD) [PMID 15383276]; BECN1 (IntAct) [PMID 32814053]; BOD1 (IntAct) [PMID 32814053]; BRCA1 (BioGRID) [PMID 20016594, 20016603]; BRD3 (BioGRID) [PMID 30554943]; BRIP1 (BioGRID) [PMID 33961781]; BTAF1 (BioGRID) [PMID 21988832]; CA10 (IntAct/BioGRID) [PMID 26186194, 28514442, 33961781]; CALCOCO2 (IntAct/BioGRID/HPRD) [PMID 16189514]; CALR (IntAct) [PMID 32814053]; CAMKK1 (IntAct) [PMID 32814053]; CBX3 (BioGRID) [PMID 34079125]; CCDC141 (IntAct) [PMID 32814053]; CDH1 (IntAct) [PMID 32814053]; CDK5R1 (IntAct) [PMID 32814053].
PIAS4 interacts with CEBPD (BioGRID) [PMID 18477566]; CENPA (BioGRID) [PMID 34079125]; CHD3 (BIND/IntAct/BioGRID/HPRD) [PMID 15383276]; CLK1 (BIND/IntAct/BioGRID/HPRD) [PMID 15383276]; COIL (HPRD) [PMID 16219678]; CRLF3 (IntAct) [PMID 32814053]; CSK (BioGRID) [PMID 31125786]; DLST (IntAct) [PMID 32814053]; DSG3 (BIND) [PMID 15383276]; EIF5B (BioGRID) [PMID 26344197]; ELAVL1 (BioGRID) [PMID 19322201]; ELL2 (IntAct) [PMID 32814053]; ERBB4 (BioGRID) [PMID 22584572]; ERCC4 (BioGRID) [PMID 33961781]; ESRRA (IntAct/BioGRID) [PMID 18063693, 21988832]; ETS1 (BioGRID) [PMID 16862185, 17456046]; FAM117B (IntAct) [PMID 32814053]; FANCA (BioGRID) [PMID 28215707]; FANCD2 (BioGRID) [PMID 25557546]; FANCI (BioGRID) [PMID 25557546]; FTH1 (BioGRID) [PMID 21988832]; GABPB2 (IntAct) [PMID 32814053]; GADD45G (BIND/IntAct/BioGRID/HPRD) [PMID 15383276]; GALNT10 (IntAct) [PMID 32814053]; GATA1 (IntAct/BioGRID) [PMID 16371476, 32814053].
PIAS4 interacts with GFI1 (IntAct) [PMID 17636019]; GPSM3 (IntAct) [PMID 32814053]; H2AZ1 (BioGRID) [PMID 34537242]; H2BC10 (BioGRID) [PMID 34079125]; H2BC4 (BioGRID) [PMID 34079125]; H2BC6 (BioGRID) [PMID 34079125]; H2BC7 (BioGRID) [PMID 34079125]; H2BC8 (BioGRID) [PMID 34079125]; H3-3A (BioGRID) [PMID 36089195]; H3-3B (BioGRID) [PMID 36089195]; H3C1 (BioGRID) [PMID 36089195]; H3C10 (BioGRID) [PMID 36089195]; H3C11 (BioGRID) [PMID 36089195]; H3C12 (BioGRID) [PMID 36089195]; H3C2 (BioGRID) [PMID 36089195]; H3C3 (BioGRID) [PMID 36089195]; H3C4 (BioGRID) [PMID 36089195]; H3C6 (BioGRID) [PMID 36089195]; H3C7 (BioGRID) [PMID 36089195]; H3C8 (BioGRID) [PMID 36089195]; HBS1L (BioGRID) [PMID 33961781]; HDAC1 (BioGRID/HPRD) [PMID 12904571, 14981544]; HDAC2 (BioGRID) [PMID 14981544]; HERC2 (BioGRID) [PMID 22508508]; HIC1 (BioGRID) [PMID 23704280].
PIAS4 interacts with HIF1A (IntAct) [PMID 20661221]; HNF4A (BioGRID) [PMID 12727872]; HNRNPH1 (BioGRID) [PMID 26760575]; HNRNPL (BioGRID) [PMID 28611215]; HNRNPUL1 (BioGRID) [PMID 21988832]; HOXC4 (IntAct) [PMID 32814053]; HTT (BIND/IntAct/BioGRID/HPRD) [PMID 15383276, 32814053]; IFI35 (IntAct) [PMID 32814053]; IKBKG (BioGRID) [PMID 16906147, 18583959, 24457965, 25735744, 30254148]; IL15RA (IntAct/BioGRID) [PMID 21988832]; IMMT (BIND/IntAct/BioGRID/HPRD) [PMID 15383276]; IMPDH2 (BIND/IntAct/BioGRID/HPRD) [PMID 15383276]; IRF2BP2 (BioGRID) [PMID 33961781]; IRF3 (IntAct/BioGRID/HPRD) [PMID 15251447]; IRF7 (IntAct/BioGRID/HPRD) [PMID 15251447]; IRF9 (HPRD) [PMID 15383276]; ITGB1BP2 (IntAct) [PMID 32814053]; KAT14 (BioGRID) [PMID 33961781]; KCTD13 (IntAct) [PMID 32814053]; KDM5B (BioGRID) [PMID 34977006]; KDM5C (BioGRID) [PMID 33961781]; KLF15 (IntAct) [PMID 32814053]; KNTC1 (BioGRID) [PMID 20696768]; KPNB1 (BIND/IntAct/BioGRID/HPRD) [PMID 15383276]; KRT18 (BioGRID) [PMID 21988832].
PIAS4 interacts with L3MBTL2 (BioGRID) [PMID 33961781]; LAMP2 (BioGRID) [PMID 21988832]; LARP4B (IntAct) [PMID 32814053]; LCE1D (IntAct/BioGRID) [PMID 32296183]; LEF1 (BioGRID/HPRD) [PMID 11731474]; LMNA (BioGRID) [PMID 34079125]; LPIN1 (IntAct) [PMID 32814053]; LRIF1 (BIND/IntAct/BioGRID) [PMID 15383276]; MAGEC3 (IntAct) [PMID 32814053]; MAGEH1 (BIND/IntAct/BioGRID/HPRD) [PMID 15383276]; MALSU1 (BioGRID) [PMID 33961781]; MAP1LC3A (BIND/IntAct/BioGRID/HPRD) [PMID 15383276]; MAPT (IntAct) [PMID 35063084]; MBIP (BioGRID) [PMID 33961781]; MDC1 (BioGRID) [PMID 22661230]; MDM2 (BioGRID) [PMID 33961781]; MECOM (BioGRID) [PMID 23770046]; MEN1 (IntAct) [PMID 19779455]; METTL3 (BioGRID) [PMID 33961781]; MGA (BioGRID) [PMID 33961781]; MMAB (BioGRID) [PMID 33961781]; MPRIP (BioGRID) [PMID 21988832]; MTNAP1 (IntAct) [PMID 32814053]; MYC (BioGRID) [PMID 36424410]; MYOZ1 (IntAct) [PMID 32814053].
PIAS4 interacts with NEFL (BIND/IntAct/BioGRID/HPRD) [PMID 15383276]; NEK7 (IntAct) [PMID 32814053]; NMT2 (IntAct) [PMID 32814053]; NPAT (BioGRID) [PMID 33961781]; NR4A2 (HPRD) [PMID 14559918]; OAZ1 (BioGRID) [PMID 21988832]; OPTN (BioGRID) [PMID 21988832]; PARP1 (IntAct/BioGRID) [PMID 19779455, 20696768, 35013556]; PDE4A (BioGRID) [PMID 20196770]; PDE4D (BioGRID) [PMID 20196770]; PDE4DIP (BioGRID) [PMID 21988832]; PHF11 (BioGRID) [PMID 21988832]; PHGDH (BioGRID) [PMID 21988832]; PIAS1 (HPRD) [PMID 11877418]; PIAS2 (BioGRID) [PMID 21988832]; PLAG1 (BioGRID) [PMID 15208321]; PLEKHG4 (BioGRID) [PMID 33961781]; PML (BioGRID) [PMID 34795231]; PPIP5K2 (BioGRID) [PMID 33961781]; PRAME (BioGRID) [PMID 33961781]; PRKCZ (BioGRID) [PMID 21624955, 27162139]; PRMT5 (IntAct) [PMID 19779455]; PRPF40A (BIND/IntAct/BioGRID/HPRD) [PMID 15383276]; PTN (BIND/IntAct/BioGRID/HPRD) [PMID 15383276]; RAB11B (BioGRID) [PMID 33961781].
PIAS4 interacts with RAD51 (BioGRID) [PMID 24046452]; RAD54L2 (BioGRID) [PMID 33961781]; RBBP8 (BioGRID) [PMID 33723063]; RBM11 (IntAct) [PMID 32814053]; RBPJ (BioGRID) [PMID 36129980]; RELA (IntAct/DIP) [PMID 17606919]; REV1 (BioGRID) [PMID 25614517]; RIF1 (BioGRID) [PMID 29234018]; RNF4 (BioGRID) [PMID 29180619]; RPA2 (BioGRID) [PMID 26253534]; RREB1 (BioGRID) [PMID 33961781]; SAP30 (IntAct) [PMID 32814053]; SATB1 (IntAct/BioGRID) [PMID 18408014, 20351170]; SENP1 (BioGRID) [PMID 33961781]; SERBP1 (BioGRID/HPRD) [PMID 16679534]; SERPINA5 (IntAct/BioGRID) [PMID 21988832]; SETDB1 (BioGRID/HPRD) [PMID 15383276, 33961781]; SETX (BioGRID) [PMID 33961781]; SH2B2 (HPRD) [PMID 15383276]; SH3GL3 (BioGRID) [PMID 15383276]; SHOX2 (IntAct) [PMID 32814053]; SIMC1 (BioGRID) [PMID 33961781]; SKIL (IntAct/BioGRID/HPRD) [PMID 15231748]; SLX4 (BioGRID) [PMID 33961781, 37071664]; SMAD1 (IntAct/BioGRID/HPRD) [PMID 12904571, 15231748].
PIAS4 interacts with SMAD2 (BioGRID/HPRD) [PMID 12815042, 12904571]; SMAD3 (BioGRID/HPRD) [PMID 12815042, 12904571]; SMAD4 (BioGRID/HPRD) [PMID 12740389, 12815042, 12904571]; SMAD6 (BioGRID) [PMID 12815042]; SMAD7 (IntAct/BioGRID/HPRD) [PMID 12815042, 15231748]; SMARCD1 (IntAct) [PMID 32814053]; SNAI2 (BioGRID) [PMID 30612578]; SNIP1 (IntAct/HPRD) [PMID 15231748]; SPATA24 (IntAct) [PMID 32814053]; SUMO1 (BioGRID) [PMID 16524884]; SUMO2 (BIND/IntAct/BioGRID/HPRD) [PMID 15383276, 16524884, 19394292, 22578841, 32786267]; SUMO3 (BIND/IntAct/HPRD) [PMID 15383276]; SYNCRIP (IntAct) [PMID 32814053]; TADA3 (BIND/IntAct/BioGRID/HPRD) [PMID 15383276, 33961781]; TAF1C (BioGRID) [PMID 33961781]; TCERG1 (BIND/IntAct/BioGRID) [PMID 15383276]; TCF4 (BioGRID) [PMID 12727872, 15831457, 20211142]; TGM2 (BioGRID) [PMID 19625650]; TICAM1 (IntAct/BioGRID/HPRD) [PMID 15251447]; TMEM160 (BioGRID) [PMID 33961781]; TOP1 (BioGRID) [PMID 33188014]; TOP2A (BioGRID) [PMID 20696768, 33188014]; TOP2B (BioGRID) [PMID 33188014, 33961781]; TOP3B (BioGRID) [PMID 35748872]; TP53 (BIND/IntAct/BioGRID/HPRD) [PMID 11388671, 15383276].
PIAS4 interacts with TP53BP1 (BioGRID) [PMID 20016603]; TRIM24 (BioGRID) [PMID 33961781]; TRIM27 (BioGRID) [PMID 15907835]; TRIM32 (BioGRID) [PMID 16816390]; TRIM38 (IntAct/BioGRID) [PMID 32296183]; TXNDC9 (BioGRID) [PMID 33961781]; UBE2I (BioGRID) [PMID 12727872, 16371476, 20696768, 21988832, 22661230]; UBE2K (BIND/IntAct/BioGRID/HPRD) [PMID 15383276]; VHL (BioGRID) [PMID 20300531, 20844582, 24002598]; VIM (BIND/IntAct/BioGRID/HPRD) [PMID 15383276]; WBP1L (IntAct) [PMID 32814053]; XRCC5 (IntAct) [PMID 19779455]; XRCC6 (IntAct) [PMID 19779455]; YEATS2 (BioGRID) [PMID 33961781]; ZBTB34 (IntAct/BioGRID) [PMID 32296183]; ZCCHC12 (BioGRID) [PMID 33961781]; ZHX1 (BIND/IntAct/BioGRID) [PMID 15383276]; ZMIZ2 (BioGRID) [PMID 20159969]; ZMYM1 (BioGRID) [PMID 33961781]; ZMYM2 (BioGRID) [PMID 32891193]; ZMYM6 (IntAct) [PMID 32814053]; ZNF330 (BioGRID) [PMID 34079125]; ZNF445 (BioGRID) [PMID 33961781]; ZNF512B (IntAct/BioGRID) [PMID 15231748]; ZNF644 (BioGRID) [PMID 33961781].
PIAS4 interacts with ZNF746 (BioGRID) [PMID 27086851]; ZW10 (BioGRID) [PMID 20696768]; ZZZ3 (BioGRID) [PMID 33961781].